Organism: Rattus norvegicus
Source: Gene Ontology annotations
Aspect: biological process
Evidence codes: IDA direct assay; IEA electronic annotation; ISO sequence orthology

Genes annotated directly (1):
- Ralbp1 (ralA binding protein 1): involved in, IDA PMID:7623849

Genes annotated directly: involved in, IEA; ISO (5):
- Abl1 (ABL proto-oncogene 1, non-receptor tyrosine kinase)
- Ccr7 (C-C motif chemokine receptor 7)
- Nrp1 (neuropilin 1)
- Abca1 (ATP binding cassette subfamily A member 1)
- Rit2 (Ras-like without CAAX 2)

Genes annotated directly: involved in, ISO (6):
Apoe, Ccl19, Tax1bp3, Arhgef16, Apoa1, Apoc3

GO term: regulation of Cdc42 protein signal transduction
Any process that modulates the frequency, rate or extent of Cdc42 protein signal transduction.
Identifier: GO:0032489
Parent terms: is a regulation of Rho protein signal transduction
Regulates: regulates Cdc42 protein signal transduction
